Cell type: Skeletal muscle cells, Muscle
Species: Homo sapiens
Database: ScType database
Tissue: Muscle

Expressed markers (15):
AC093063.2, AC137723.5, ASB10, ASB15, CLDN9, PPDPFL, PVALB, RN7SL365P, RP11-255G21.1, RP11-432J24.5, RP11-456H18.2, RP11-755O11.2, RP5-1039K5.13, RP5-921G16.2, RPL7P3
